Organism: Mus musculus
Source: Gene Ontology annotations
Aspect: molecular function
Evidence codes: IDA direct assay; ISO sequence orthology

Genes annotated directly (3):
- Hnrnpk (heterogeneous nuclear ribonucleoprotein K): enables, ISO
- Pcbp2 (poly(rC) binding protein 2): enables, IDA PMID:8208614
- Pcbp3 (poly(rC) binding protein 3): enables, IDA PMID:22521865

GO term: C-rich single-stranded DNA binding
Binding to C-rich, single-stranded DNA.
Identifier: GO:1990829
Synonyms: C-rich ssDNA binding
Parent terms: is a single-stranded DNA binding
